resistance to chemicals: decreased (promethazine)
Saccharomyces cerevisiae S288C, Saccharomyces Genome Database phenotype annotations

Parent terms: is a resistance to chemicals: decreased

Genes whose perturbation gives this phenotype (82):
- AAN1 (Aan1p): null, heterozygous diploid, systematic mutation set PMID:14718172
- ACA1 (Aca1p): null, heterozygous diploid, systematic mutation set PMID:14718172
- ACL4 (Acl4p): null, heterozygous diploid, systematic mutation set PMID:14718172
- AFT1 (DNA-binding transcription factor AFT1): null, classical genetics, increased sensitivity to treatment with promethazine at the MIC75 concentration where 195 μM is the  PMID:28087837
- ASN2 (asparagine synthase (glutamine-hydrolyzing) 2): null, heterozygous diploid, systematic mutation set PMID:14718172
- ATG40 (Atg40p): null, heterozygous diploid, systematic mutation set PMID:14718172
- BCP1 (protein-transporting protein BCP1): null, heterozygous diploid, systematic mutation set PMID:14718172
- BIK1 (Bik1p): null, heterozygous diploid, systematic mutation set PMID:14718172
- BTN2 (Btn2p): null, heterozygous diploid, systematic mutation set PMID:14718172
- BUD22 (Bud22p): null, heterozygous diploid, systematic mutation set PMID:14718172
- BUL1 (ubiquitin-ubiquitin ligase BUL1): null, heterozygous diploid, systematic mutation set PMID:14718172
- BUR2 (Bur2p): null, classical genetics, increased sensitivity to treatment with promethazine at the MIC75 concentration where 195 μM is the  PMID:28087837
- CLN2 (cyclin CLN2): null, heterozygous diploid, systematic mutation set PMID:14718172
- COA6 (Coa6p): null, heterozygous diploid, systematic mutation set PMID:14718172
- CSM4 (Csm4p): null, heterozygous diploid, systematic mutation set PMID:14718172
- CTO1 (Cto1p): null, heterozygous diploid, systematic mutation set PMID:14718172
- DEF1 (DNA damage-responsive RNA polymerase-degradation factor DEF1): null, heterozygous diploid, systematic mutation set PMID:14718172
- EAF5 (Eaf5p): null, heterozygous diploid, systematic mutation set PMID:14718172
- ECM23 (Ecm23p): null, heterozygous diploid, systematic mutation set PMID:14718172
- ECT1 (ethanolamine-phosphate cytidylyltransferase): null, heterozygous diploid, systematic mutation set PMID:14718172
- ERG27 (3-keto-steroid reductase): null, heterozygous diploid, systematic mutation set PMID:14718172
- FCF1 (rRNA-processing protein FCF1): null, heterozygous diploid, systematic mutation set PMID:14718172
- FTH1 (Fth1p): null, heterozygous diploid, systematic mutation set PMID:14718172
- GAD1 (glutamate decarboxylase GAD1): null, heterozygous diploid, systematic mutation set PMID:14718172
- GET4 (protein GET4): null, heterozygous diploid, systematic mutation set PMID:14718172
- GGA1 (ubiquitin-binding protein): null, heterozygous diploid, systematic mutation set PMID:14718172
- GIM4 (tubulin-binding prefolding complex subunit GIM4): null, heterozygous diploid, systematic mutation set PMID:14718172
- GRE1 (Gre1p): null, heterozygous diploid, systematic mutation set PMID:14718172
- HAS1 (ATP-dependent RNA helicase HAS1): null, heterozygous diploid, systematic mutation set PMID:14718172
- HRR25 (serine/threonine protein kinase HRR25): null, heterozygous diploid, systematic mutation set PMID:14718172
- IRC14 (Dubious open reading frame; unlikely to encode a functional protein, based on available experimental and comparative sequence data; partially overlaps the verified gene YOR136W; null mutant displays increased levels of spontaneous Rad52 foci): null, heterozygous diploid, systematic mutation set PMID:14718172
- KEI1 (Kei1p): null, heterozygous diploid, systematic mutation set PMID:14718172
- KES1 (oxysterol-binding protein KES1): null, heterozygous diploid, systematic mutation set PMID:14718172
- MHR1 (mitochondrial 54S ribosomal protein mL67 MHR1): null, heterozygous diploid, systematic mutation set PMID:14718172
- MLH1 (mismatch repair ATPase MLH1): null, heterozygous diploid, systematic mutation set PMID:14718172
- MRPS28 (mitochondrial 37S ribosomal protein uS15m MRPS28): null, heterozygous diploid, systematic mutation set PMID:14718172
- MUK1 (guanine nucleotide exchange factor MUK1): null, heterozygous diploid, systematic mutation set PMID:14718172
- NEL1 (GTPase-activating protein NEL1): null, heterozygous diploid, systematic mutation set PMID:14718172
- NEO1 (aminophospholipid-translocating P4-type ATPase NEO1): null, heterozygous diploid, systematic mutation set PMID:14718172
- NGG1 (histone acetyltransferase NGG1): null, classical genetics, increased sensitivity to treatment with promethazine at the MIC75 concentration where 195 μM is the  PMID:28087837
- NUF2 (kinetochore-associated Ndc80 complex subunit NUF2): null, heterozygous diploid, systematic mutation set PMID:14718172
- OSW2 (Osw2p): null, heterozygous diploid, systematic mutation set PMID:14718172
- PAF1 (Paf1p): null, classical genetics, increased sensitivity to treatment with promethazine at the MIC75 concentration where 195 μM is the  PMID:28087837
- PAM18 (Pam18p): null, heterozygous diploid, systematic mutation set PMID:14718172
- PAT1 (deadenylation-dependent mRNA-decapping factor PAT1): null, classical genetics, increased sensitivity to treatment with promethazine at the MIC50 concentration where 195 μM is the  PMID:28087837
- PEX17 (Pex17p): null, heterozygous diploid, systematic mutation set PMID:14718172
- PHO81 (Pho81p): null, heterozygous diploid, systematic mutation set PMID:14718172
- PIC2 (Cu/Pi carrier): null, heterozygous diploid, systematic mutation set PMID:14718172
- PSK2 (serine/threonine protein kinase PSK2): null, heterozygous diploid, systematic mutation set PMID:14718172
- RDS1 (Rds1p): null, classical genetics, increased sensitivity to treatment with promethazine at the MIC75 concentration where 195 μM is the  PMID:28087837
- RIM101 (alkaline-responsive transcriptional regulator RIM101): null, classical genetics, increased sensitivity to treatment with promethazine at the MIC75 concentration where 195 μM is the  PMID:28087837
- RPS22B (40S ribosomal protein uS8 RPS22B): null, heterozygous diploid, systematic mutation set PMID:14718172
- RQC1 (Rqc1p): null, heterozygous diploid, systematic mutation set PMID:14718172
- RRG1 (Rrg1p): null, heterozygous diploid, systematic mutation set PMID:14718172
- RRS1 (ribosome biogenesis protein RRS1): null, heterozygous diploid, systematic mutation set PMID:14718172
- SFP1 (zinc-coordinating transcription factor SFP1): null, heterozygous diploid, systematic mutation set PMID:14718172
- SKO1 (Sko1p): null, heterozygous diploid, systematic mutation set PMID:14718172
- SMC4 (condensin subunit SMC4): null, heterozygous diploid, systematic mutation set PMID:14718172
- SNC2 (SNAP receptor SNC2): null, heterozygous diploid, systematic mutation set PMID:14718172
- SPC34 (Spc34p): null, heterozygous diploid, systematic mutation set PMID:14718172
- SPT20 (Spt20p): null, classical genetics, increased sensitivity to treatment with promethazine at the MIC50 concentration where 195 μM is the  PMID:28087837
- SSD1 (mRNA-binding translational repressor SSD1): null, heterozygous diploid, systematic mutation set PMID:14718172
- SSO2 (syntaxin): null, heterozygous diploid, systematic mutation set PMID:14718172
- SWT21 (Swt21p): null, heterozygous diploid, systematic mutation set PMID:14718172
- TCD2 (tRNA threonylcarbamoyladenosine dehydratase): null, heterozygous diploid, systematic mutation set PMID:14718172
- VAB2 (Vab2p): null, heterozygous diploid, systematic mutation set PMID:14718172
- XKS1 (xylulokinase): null, heterozygous diploid, systematic mutation set PMID:14718172
- YBL062W: null, heterozygous diploid, systematic mutation set PMID:14718172
- YBR206W: null, heterozygous diploid, systematic mutation set PMID:14718172
- YCH1 (phosphatase YCH1): null, heterozygous diploid, systematic mutation set PMID:14718172
- YCS4 (condensin subunit YCS4): null, heterozygous diploid, systematic mutation set PMID:14718172
- YEL023C (uncharacterized protein): null, heterozygous diploid, systematic mutation set PMID:14718172
- YGR079W (uncharacterized protein): null, heterozygous diploid, systematic mutation set PMID:14718172
- YGR122W (uncharacterized protein): null, heterozygous diploid, systematic mutation set PMID:14718172
- YGR182C: null, heterozygous diploid, systematic mutation set PMID:14718172
- YHR112C (putative cystathionine beta-lyase): null, heterozygous diploid, systematic mutation set PMID:14718172
- YLR101C: null, heterozygous diploid, systematic mutation set PMID:14718172
- YOL037C: null, heterozygous diploid, systematic mutation set PMID:14718172
- YOR263C: null, heterozygous diploid, systematic mutation set PMID:14718172
- YOR292C (uncharacterized protein): null, heterozygous diploid, systematic mutation set PMID:14718172
- YPL039W (uncharacterized protein): null, heterozygous diploid, systematic mutation set PMID:14718172
- YPL044C: null, heterozygous diploid, systematic mutation set PMID:14718172
